GO term: lipase activity
Species: Escherichia coli K-12
Database: Gene Ontology annotations
Description: Catalysis of the hydrolysis of a lipid.
Identifier: GO:0016298
Parent terms: is a hydrolase activity, acting on ester bonds
Child terms with annotated genes: monoacylglycerol lipase activity (1); phospholipase activity (5)
Aspect: molecular function
Evidence codes: IBA biological aspect of ancestor; IEA electronic annotation

Genes annotated directly (2):
- ynbC (hydrolase/methyltransferase domain-containing protein YnbC): enables, IBA
- tesA (multifunctional acyl-CoA thioesterase I and protease I and lysophospholipase L1): enables, IEA

Further genes annotated to more specific terms (5):
- clsB (cardiolipin synthase B)
- pldA (outer membrane phospholipase A)
- pldB (lysophospholipase L2)
- rssA (putative patatin-like phospholipase RssA)
- yheT (putative hydrolase YheT)
